# noninflammatory

Organism: Homo sapiens
Source: Harmonizome dataset GeneRIF Biological Term Annotations
Set type: biological term
Association: gene-biological term associations from literature-supported statements describing functions of genes
Measurement: association by literature curation

Genes (17):
- CHST8 (carbohydrate sulfotransferase 8)
- ERBB2 (erb-b2 receptor tyrosine kinase 2)
- FOXA2 (forkhead box A2)
- S100B (S100 calcium binding protein B)
- TLR2 (toll like receptor 2)
- DPP4 (dipeptidyl peptidase 4)
- FCN1 (ficolin 1)
- BSG (basigin (Ok blood group))
- MAPT (microtubule associated protein tau)
- CCR5 (C-C motif chemokine receptor 5)
- RHOC (ras homolog family member C)
- IL6 (interleukin 6)
- PTX3 (pentraxin 3)
- NOS3 (nitric oxide synthase 3)
- S100A9 (S100 calcium binding protein A9)
- CRP (C-reactive protein)
- CD80 (CD80 molecule)
